Organism: Homo sapiens
Source: miEAA, miRTarBase mature

microRNAs (13):
- hsa-miR-26b-5p
- hsa-miR-7159-3p
- hsa-miR-4659a-3p
- hsa-miR-4482-3p
- hsa-miR-4659b-3p
- hsa-miR-138-2-3p
- hsa-miR-153-5p
- hsa-miR-579-3p
- hsa-miR-92a-3p
- hsa-miR-6875-3p
- hsa-miR-6844
- hsa-miR-664b-3p
- hsa-miR-5696

microRNA set: TRAPPC13
